Disease: immunodeficiency 93
Species: Drosophila melanogaster
Database: Alliance of Genome Resources disease annotations
Description: A primary immunodeficiency disease that is characterized by onset of recurrent viral and bacterial infections, particularly with encapsulated bacteria, and hypertrophic cardiomyopathy in the first months or years of life and that has material basis in homozygous or compound heterozygous mutation in the FNIP1 gene on chromosome 5q31.
Identifier: DOID:0061063
Synonyms: IMD93; immunodeficiency 93 and hypertrophic cardiomyopathy
Parent terms: is a autosomal recessive disease; is a hypertrophic cardiomyopathy; is a primary immunodeficiency disease
Evidence codes: IEA electronic annotation

Associated genes (1):
- CG3764 (uncharacterized protein): implicated via orthology, IEA based on FNIP1 (Hsa)
